# SEMA3A-Plexin repulsion signaling by inhibiting Integrin adhesion

Organism: Homo sapiens
Source: Harmonizome dataset Reactome Pathways
Set type: pathway
Association: protein-pathway associations from curated pathways
Measurement: association by literature curation

Genes (14):
PLXNA3 FYN TLN1 PLXNA4 PIP5K1C PLXNA2 RAC1 FES SEMA3A NRP1 RRAS PLXNA1 RND1 FARP2

Link: http://www.reactome.org/PathwayBrowser/#/R-HSA-399955
